Organism: Candida tropicalis MYA-3404
Source: Gene Ontology annotations
Aspect: molecular function
Evidence codes: IEA electronic annotation

Genes annotated directly (2):
- ARG2: enables, IEA
- ECM42 (glutamate N-acetyltransferase): enables, IEA

GO term: L-glutamate N-acetyltransferase activity, acting on acetyl-CoA as donor
Catalysis of the reaction: L-glutamate + acetyl-CoA = N-acetyl-L-glutamate + CoA + H+.
Identifier: GO:0004042
Synonyms: acetyl-CoA:L-glutamate N-acetyltransferase activity
Parent terms: is a L-amino-acid N-acetyltransferase activity
